negative regulation of striated muscle cell differentiation
Homo sapiens, Harmonizome dataset GO Biological Process Annotations

Any process that stops, prevents, or reduces the frequency, rate or extent of striated muscle cell differentiation. (Gene Ontology, GO_0051154)

Link: http://amigo.geneontology.org/amigo/term/GO:0051154
Set type: biological process
Association: gene-biological process associations from curated gene annotations
Measurement: association by literature curation

Genes (24):
- HDAC3 (histone deacetylase 3)
- EZH2 (enhancer of zeste 2 polycomb repressive complex 2 subunit)
- PI16 (peptidase inhibitor 16)
- NKX2-5 (NK2 homeobox 5)
- PLPP7 (phospholipid phosphatase 7 (inactive))
- DKK1 (dickkopf Wnt signaling pathway inhibitor 1)
- HDAC4 (histone deacetylase 4)
- CFLAR (CASP8 and FADD like apoptosis regulator)
- CEACAM5 (CEA cell adhesion molecule 5)
- HDAC1 (histone deacetylase 1)
- MSX1 (msh homeobox 1)
- GSK3A (glycogen synthase kinase 3 alpha)
- HDAC5 (histone deacetylase 5)
- BHLHA15 (basic helix-loop-helix family member a15)
- BMP2 (bone morphogenetic protein 2)
- BHLHE41 (basic helix-loop-helix family member e41)
- MYOCD (myocardin)
- PRICKLE1 (prickle planar cell polarity protein 1)
- IL36G (interleukin 36 gamma)
- XBP1 (X-box binding protein 1)
- NOTCH1 (notch receptor 1)
- CXCL10 (C-X-C motif chemokine ligand 10)
- CAV3 (caveolin 3)
- YBX1 (Y-box binding protein 1)
